Organism: Homo sapiens
Source: Enrichr library PFOCR Pathways 2023
Set type: genes read from a pathway figure of a published paper
Resource: https://pfocr.wikipathways.org/

Genes (43):
AKT1 AKT2 BAD BCL2 BCL2L1 BECN1 BTRC CAMKK2 CASP3 CYCS DAPK1 DUSP16 DUSP6 EIF4B FBXW11 FKBP8 FOXO3 GSK3B HTRA2 MAP3K7 MAPK1 MAPK3 MTOR PDCD4 PRDX1
PRKAA1 PRKAA2 PRKAB1 PRKAG1 PRKDC RBX1 RBX1-PS RHEB RICTOR RPS6KA2 RPS6KA3 RPS6KB2 RPTOR STK11 USP1 YWHAB YWHAG YWHAZ

Set: PMC5784915 F6
Study: PMC5784915
